Organism: Homo sapiens
Source: singleCellBase
Tissue: Breast

Markers, PMID 29961579 (2):
ENPP3, KIT

Cell type: Mast cells, Breast
Papers: Single-Cell Map of Diverse Immune Phenotypes in the Breast Tumor Microenvironment
